# Psychomotor Disorders

Organism: Homo sapiens
Source: Comparative Toxicogenomics Database

Marker or mechanism genes (7):
- ABAT (4-aminobutyrate aminotransferase): PMID 10407778
- ERCC6 (ERCC excision repair 6, chromatin remodeling factor): PMID 18628313
- FOLR1 (folate receptor alpha): PMID 19732866
- LRRK2 (leucine rich repeat kinase 2): PMID 31174552
- MECP2 (methyl-CpG binding protein 2): PMID 20098342
- RPS6KA3 (ribosomal protein S6 kinase A3): PMID 8955270
- VDAC1 (voltage dependent anion channel 1): PMID 8726225

Therapeutic target genes (1):
- CRH (corticotropin releasing hormone): PMID 1335535

Identifier: MESH:D011596
